# visceral heterotaxy 7

Organism: Rattus norvegicus
Source: Alliance of Genome Resources disease annotations
Evidence codes: IEA electronic annotation

A visceral heterotaxy that is characterized by complex congenital heart malformations and/or situs inversus and caused by defects in the normal left-right asymmetric positioning of internal organs and that has material basis in homozygous or compound heterozygous mutation in the MMP21 gene on chromosome 10q26.

Associated genes (1):
- Mmp21 (matrix metallopeptidase 21): implicated via orthology, IEA based on MMP21 (Hsa)

Identifier: DOID:0051021
Synonyms: HTX7; Visceral Heterotaxy 7, Autosomal
Parent terms: is a autosomal recessive disease; is a Visceroatrial Heterotaxy, Autosomal Recessive
